Gene list: SIAH2
Species: Homo sapiens
Database: Harmonizome dataset Pathway Commons Protein-Protein Interactions
Description: siah E3 ubiquitin protein ligase 2. This gene encodes a protein that is a member of the seven in absentia homolog (SIAH) family. The protein is an E3 ligase and is involved in ubiquitination and proteasome-mediated degradation of specific proteins. The activity of this ubiquitin ligase has been implicated in regulating cellular response to hypoxia. [provided by RefSeq, Jul 2008] (NCBI Entrez Gene Database, 6478)
Link: http://www.ncbi.nlm.nih.gov/gene/6478
Set type: interacting protein
Association: protein-protein associations from low-throughput or high-throughput protein-protein interaction data
Measurement: association by data aggregation

Genes (59):
- SYP (synaptophysin)
- AFF1 (ALF transcription elongation factor 1)
- DCC (DCC netrin 1 receptor)
- OPRM1 (opioid receptor mu 1)
- DLST (dihydrolipoamide S-succinyltransferase)
- RBBP8 (RB binding protein 8, endonuclease)
- PPP1R12A (protein phosphatase 1 regulatory subunit 12A)
- EGLN3 (egl-9 family hypoxia inducible factor 3)
- AKAP1 (A-kinase anchoring protein 1)
- PIAS1 (protein inhibitor of activated STAT 1)
- TPX2 (TPX2 microtubule nucleation factor)
- HDAC3 (histone deacetylase 3)
- VAV1 (vav guanine nucleotide exchange factor 1)
- HIPK3 (homeodomain interacting protein kinase 3)
- SPRY2 (sprouty RTK signaling antagonist 2)
- PML (PML nuclear body scaffold)
- STAT3 (signal transducer and activator of transcription 3)
- UBE2D1 (ubiquitin conjugating enzyme E2 D1)
- HIPK2 (homeodomain interacting protein kinase 2)
- UBC (ubiquitin C)
- PIAS3 (protein inhibitor of activated STAT 3)
- EGLN1 (egl-9 family hypoxia inducible factor 1)
- CACYBP (calcyclin binding protein)
- UBE2L6 (ubiquitin conjugating enzyme E2 L6)
- ATN1 (atrophin 1)
- DYRK2 (dual specificity tyrosine phosphorylation regulated kinase 2)
- SETD2 (SET domain containing 2, histone lysine methyltransferase)
- PPP1CC (protein phosphatase 1 catalytic subunit gamma)
- MYD88 (MYD88 innate immune signal transduction adaptor)
- SH3RF1 (SH3 domain containing ring finger 1)
- PSMD4 (proteasome 26S subunit ubiquitin receptor, non-ATPase 4)
- CCBE1 (collagen and calcium binding EGF domains 1)
- POU2AF1 (POU class 2 homeobox associating factor 1)
- PLCE1 (phospholipase C epsilon 1)
- CEBPD (CCAAT enhancer binding protein delta)
- PPP1R13B (protein phosphatase 1 regulatory subunit 13B)
- SKI (SKI proto-oncogene)
- TRAF2 (TNF receptor associated factor 2)
- NRF1 (nuclear respiratory factor 1)
- EEF1D (eukaryotic translation elongation factor 1 delta)
- PEG10 (paternally expressed 10)
- UBE2D2 (ubiquitin conjugating enzyme E2 D2)
- TNK2 (tyrosine kinase non receptor 2)
- OPRK1 (opioid receptor kappa 1)
- TP53BP2 (tumor protein p53 binding protein 2)
- USP19 (ubiquitin specific peptidase 19)
- KAT5 (lysine acetyltransferase 5)
- UBE2D3 (ubiquitin conjugating enzyme E2 D3)
- TINF2 (TERF1 interacting nuclear factor 2)
- KAT2B (lysine acetyltransferase 2B)
- SNCAIP (synuclein alpha interacting protein)
- NFE2L2 (NFE2 like bZIP transcription factor 2)
- PIAS2 (protein inhibitor of activated STAT 2)
- USP13 (ubiquitin specific peptidase 13)
- PEG3 (paternally expressed 3)
- AR (androgen receptor)
- SNCA (synuclein alpha)
- EGLN2 (egl-9 family hypoxia inducible factor 2)
- UBE2I (ubiquitin conjugating enzyme E2 I)
